PMC7417304 F4
Homo sapiens, Enrichr library PFOCR Pathways 2023

Study: PMC7417304
Set type: genes read from a pathway figure of a published paper
Resource: https://pfocr.wikipathways.org/

Genes (9):
- CCL12
- CCL2 (C-C motif chemokine ligand 2)
- CSF1 (colony stimulating factor 1)
- IL13 (interleukin 13)
- IL4 (interleukin 4)
- LATS1 (large tumor suppressor kinase 1)
- LATS2 (large tumor suppressor kinase 2)
- MYD88 (MYD88 innate immune signal transduction adaptor)
- YAP1 (Yes1 associated transcriptional regulator)
